Organism: Homo sapiens
Source: miEAA, MNDR precursor

microRNAs (1):
hsa-let-7i

microRNA set: Bronchiolitis
